GO term: spongiotrophoblast differentiation
Species: Mus musculus
Database: Gene Ontology annotations
Description: The process in which a relatively unspecialized cell of the ectoplacental cone acquires specialized features of a spongiotrophoblast of the placenta. A spongiotrophoblast cell is a basophilic cell.
Identifier: GO:0060708
Synonyms: spongiotrophoblast cell differentiation
Parent terms: is a cell differentiation involved in embryonic placenta development; part of spongiotrophoblast layer development
Aspect: biological process
Evidence codes: IGI genetic interaction; IMP mutant phenotype

Genes annotated directly (4):
- Lif (leukemia inhibitory factor): acts upstream of or within, IGI with Socs3 (occurs in extraembryonic component) PMID:16258063
- Ascl2 (achaete-scute family bHLH transcription factor 2): acts upstream of or within, IMP (occurs in extraembryonic component) PMID:9331331
- Hectd1 (HECT domain E3 ubiquitin protein ligase 1): acts upstream of or within, IMP (occurs in chorioallantoic placenta) PMID:24855001
- Gjb5 (gap junction protein, beta 5): acts upstream of or within, IMP (occurs in extraembryonic component) PMID:17961533
